cellular response to parathyroid hormone stimulus (GO:0071374)
Mus musculus, miEAA, GO Annotations indirect mature

microRNAs (15):
mmu-miR-106a-5p, mmu-miR-106b-5p, mmu-miR-1192, mmu-miR-17-5p, mmu-miR-20a-5p, mmu-miR-20b-5p, mmu-miR-223-3p, mmu-miR-24-3p, mmu-miR-26a-5p, mmu-miR-27b-3p, mmu-miR-327, mmu-miR-362-5p, mmu-miR-495-3p, mmu-miR-5101, mmu-miR-93-5p
